Relations of Homo sapiens MRPL54 in MSigDB transcription factor motif sets, through Pathway Commons

MRPL54 has its expression controlled by ELK1; STAT1; TCF12.